# Thyroid Neoplasms

Organism: Homo sapiens
Source: miEAA, miRWalk Diseases mature

microRNAs (11):
hsa-let-7f-5p, hsa-miR-138-5p, hsa-miR-146a-5p, hsa-miR-146b-5p, hsa-miR-192-5p, hsa-miR-197-3p, hsa-miR-204-5p, hsa-miR-221-3p, hsa-miR-222-3p, hsa-miR-320a-3p, hsa-miR-346
